Schmidt-Lanterman incisure
Sus scrofa, Gene Ontology annotations

Regions within compact myelin in which the cytoplasmic faces of the enveloping myelin sheath are not tightly juxtaposed, and include cytoplasm from the cell responsible for making the myelin. Schmidt-Lanterman incisures occur in the compact myelin internode, while lateral loops are analogous structures found in the paranodal region adjacent to the nodes of Ranvier.

Identifier: GO:0043220
Synonyms: Schmidt-Lanterman cleft
Parent terms: is a cellular anatomical structure; part of compact myelin
Aspect: cellular component
Evidence codes: IEA electronic annotation

Genes annotated directly: located in, IEA (6):
- JAM3 (junctional adhesion molecule 3)
- PALS1 (protein associated with LIN7 1, MAGUK p55 family member)
- MAG (myelin associated glycoprotein)
- PRKCI (protein kinase C iota)
- MPDZ (multiple PDZ domain crumbs cell polarity complex component)
- SIRT2 (sirtuin 2)
